# MIF2 (Mif2p)

Organism: Saccharomyces cerevisiae
Source: TFLink, small- and large-scale evidence

Targets (11):
- AVT1 (Avt1p)
- CIT3 (citrate (Si)-synthase CIT3)
- ECM15 (Ecm15p)
- ERG26 (sterol-4-alpha-carboxylate 3-dehydrogenase (decarboxylating))
- IRC22 (Irc22p)
- LOC1 (Loc1p)
- MET14 (adenylyl-sulfate kinase)
- NUP60 (FG-nucleoporin NUP60)
- OSH7 (oxysterol-binding protein related protein OSH7)
- RRP6 (exosome nuclease subunit RRP6)
- TFC3 (transcription factor TFIIIC subunit TFC3)
